Organism: Mus musculus
Source: miEAA, miRTarBase mature

microRNAs (1):
- mmu-miR-7b-5p

microRNA set: Glyr1
